# Congenital hemolytic anemia

Organism: Homo sapiens
Source: Enrichr library Rare Diseases AutoRIF ARCHS4 Predictions
Set type: genes associated with a disease
Resource: https://amp.pharm.mssm.edu/geneshot/

Genes (200):
CTSB, C8A, TNFRSF14, UNC93B1, AMPD3, MAN2B1, TRIM25, PLEKHM2, ABCD1, TPCN1, CTDSP1, SDF4, CD68, GRN, AP5Z1, PLEKHO2, WDR81, SRC, ATF5, PILRA, OSCAR, LILRB2, ACSM5, LRP10, KHNYN,
ALDH4A1, NUCB1, ISY1-RAB43, C1QC, ELL, CHMP4B, CD14, PLAUR, H6PD, CREG1, KEL, TOM1, RAB35, ELF4, STK40, OSGIN1, NPL, TMEM63B, PML, PTPN1, TYK2, CMTR1, ERMAP, ITIH1, CCR5,
ANXA11, GAK, DNM2, ORM2, PLXND1, EPHX1, TNFRSF1B, WDTC1, ACSL1, MAPKAPK2, TFR2, LILRB4, MGAT1, TMBIM1, ARG1, GYPC, STOM, GAA, PIK3R5, REXO1, IKBKG, RNF19B, STAT5A, UPF1, GRINA,
SIRPA, TMEM127, ITIH4, FERMT3, FTL, STAT6, CYP27A1, PICALM, HPR, PSAP, C4A, HBM, MOB3C, BLVRB, ARHGEF11, SIGLEC1, CTSD, CERS2, CPB2, DHX58, PPP6R1, MAFG, OGFR, SLC38A10, FBRS,
BCL3, CYP2C9, SLC66A2, TAL1, ICAM1, HELZ2, TMEM259, VASP, ZSWIM8, MAP2K3, RAB3IL1, TNIP1, SPI1, APOC4-APOC2, SQOR, RHOG, PARP10, FCGRT, MOGS, TICAM1, EHBP1L1, STXBP2, AP5B1, TRIM10, LAMP1,
HPS1, PIM3, ZC3H12A, OSBP2, SPHK1, SLC15A3, ANAPC2, RAB5C, MPP1, MBL2, C2, MED25, AGPAT3, ALAD, ARHGEF2, EMILIN2, TGFB1, KLF13, CEBPB, GNAI2, CTSA, PKLR, GYPA, PNPLA6, TPP1,
CLCN7, SDS, C8B, SBNO2, NINJ1, TCIRG1, PIM1, TLN1, ASGR2, TNFAIP2, RXRA, DPP7, LGALS9, ANK1, CFB, MAT1A, BCL2L1, RILP, PFKFB3, SLC22A1, APOC1, PACSIN2, USF2, TSPO2, MAP3K11,
STAB1, NFKB2, PRKCD, GRAMD1A, RP5-966M1.6, RELB, FURIN, DOT1L, ZNF865, MMP19, ARAP1, SLC43A3, CLASRP, EML3, MYO9B, TYMP, TNFRSF1A, HCK, STK11, EHD1, CTSZ, CCRL2, TBC1D2B, EPB42, RANBP10
